# thymus development

Organism: Danio rerio
Source: FishEnrichr library Phenotype GeneRIF
Set type: genes linked to the term through PubMed papers that mention both

Genes (10):
cnr2, e2f1, gh1, ghra, irf7, klf9, ncor2, rb1, selp, urb2
